PMC9640600-42003 2022 4169 MOESM7 ESM.xlsx-EC - BMPR2 Knockdown In Normox-SYMBOL BMPR2
Homo sapiens, Enrichr library Rummagene kinases

Study: PMC9640600
Set type: gene sets mined from supplementary tables of open-access papers
Resource: https://rummagene.com/

Genes (1777):
AAK1, AAR2, AARS1, AATF, ABCB6, ABCC4, ABCD1, ABCD4, ABCF3, ABHD16A, ABHD2, ABHD4, ABI3, ABLIM3, ABRACL, ACAA2, ACLY, ACOT11, ACOT13, ACP6, ACSL4, ACTN1, ACTR10, ACTR2, ACTR3B,
ACVRL1, ADAM10, ADAM9, ADAMTS1, ADAMTS6, ADAMTS9, ADCY4, ADCY6, ADD1, ADGRL2, ADGRL4, ADIPOR2, AFAP1, AFAP1L1, AFMID, AGO1, AHNAK, AHNAK2, AHRR, AIFM1, AJUBA, AKAP11, AKAP17A, AKAP17BP, AKR1C1,
AKR1C2, AKR1C3, AKR1C4, AKT3, ALCAM, ALDH1A1, ALDH1A3, ALDH1L2, ALDH3B1, ALDH9A1, ALG6, ALKBH2, ALKBH6, ALYREF, AMIGO2, AMMECR1, AMOTL2, ANGPTL4, ANKMY1, ANKRD1, ANKRD50, ANKS4B, ANTXR1, ANTXR2, ANXA1,
ANXA11, ANXA6, ANXA7, AP1AR, AP1M1, AP1S1, AP2A1, AP2M1, AP3B1, AP3S1, AP5B1, APAF1, APEH, APLN, APOE, APPBP2, APPL2, AQP3, ARAP1, ARAP3, ARF3, ARF4, ARFGAP1, ARFGEF1, ARFGEF2,
ARHGAP18, ARHGAP24, ARHGAP29, ARHGAP31, ARHGAP45, ARHGEF1, ARHGEF15, ARHGEF19, ARHGEF28, ARHGEF37, ARID2, ARL1, ARL10, ARL6IP5, ARMCX1, ARMCX2, ARMCX3, ARMCX6, ARPC1A, ARPC2, ARPC5, ARRB1, ARRB2, ARRDC1, ART4,
ASAP2, ASB7, ASF1A, ASPH, ASPRV1, ATE1, ATF4, ATG9A, ATM, ATMIN, ATOH8, ATOSB, ATP11A, ATP2B4, ATP6V0E1, ATP6V1A, ATP8B1, ATP8B2, ATR, AURKB, B2M, B4GALNT4, B4GALT6, B9D1, BAG1,
BAG3, BAK1, BAX, BBS7, BCAM, BCAR1, BCL2L1, BCL3, BCL9L, BET1, BIRC5, BIVM, BLCAP, BLOC1S3, BLOC1S4, BLTP1, BLVRB, BMP2, BMP6, BMPR2, BMX, BNIP3, BOK, BRD7, BRI3,
BSDC1, BSG, BTBD1, BTBD19, BTF3, BTG2, BTG3, BTK, BTN1A1, BUD23, C1QL1, C2CD3, C5AR1, CAB39, CACNA2D1, CADM4, CALCRL, CALD1, CALHM2, CALHM5, CALU, CAMLG, CAMTA2, CAND1, CAP1,
CAPN5, CAPN7, CAPRIN2, CARD6, CARNMT1, CASP6, CAT, CAV1, CAV2, CAVIN1, CAVIN2, CAVIN3, CCDC116, CCDC50, CCDC59, CCDC68, CCDC71L, CCDC85B, CCDC9B, CCL2, CCN1, CCN2, CCNB1IP1, CCND1, CCNE1,
CCNYL1, CCNYL2, CCNYL3, CCPG1, CCT2, CD14, CD320, CD34, CD59, CD93, CDC25A, CDC25C, CDC42BPB, CDC42EP2, CDC45, CDC50A, CDCA2, CDCP1, CDH11, CDH2, CDH4, CDH5, CDK5, CDK8, CDKN1A,
CDKN2A, CDYL2, CELF2, CEMIP, CENPH, CENPK, CENPO, CENPU, CENPV, CEP120, CEP170, CEP68, CERK, CERS5, CETN2, CFL2, CFLAR, CHCHD2, CHCHD2P9, CHCHD3, CHD4, CHMP6, CHMP7, CHN1, CHPF2,
CHST1, CHST14, CHST3, CHURC1, CIART, CIP2A, CKAP4, CKS1B, CLCN3, CLDN4, CLEC14A, CLIC1, CLIC3, CLIC4, CLK2, CLN8, CLTC, CMIP, CMSS1, CMTM8, CNBP, CNN2, CNOT11, CNOT4, CNTN3,
CNTNAP1, COCH, COG5, COG7, COL2A1, COL4A1, COL5A1, COMMD6, COPG1, COPS2, COPS3, COQ9, CORO7, COX20, CPNE5, CPPED1, CPSF2, CPSF4, CPT1A, CPT2, CPTP, CRABP2, CRACD, CREB1, CREB3,
CREB3L2, CRIM1, CRIP1, CRIP2, CROT, CRYZ, CS, CSF1, CSF2RB, CSK, CSMD1, CSNK1E, CSNK2A2, CSRP1, CSTB, CTC1, CTDSP1, CTNS, CTPS2, CTSO, CTTN, CUL3, CUL7, CXCL12, CXCL16,
CYB561, CYBC1, CYP1A1, CYP1B1, CYP2U1, DAB2, DAG1, DAZAP2, DBI, DBN1, DBNDD2, DBNL, DBT, DCAF12, DCAF6, DCBLD1, DCHS1, DCP1B, DCTN5, DCUN1D2, DDAH1, DDAH2, DDB1, DDHD1, DDIAS,
DDIT4, DDX17, DDX23, DDX39B, DDX60, DENND3, DERL1, DEXI, DGCR8, DGKA, DGLUCY, DHH, DHX32, DHX9, DIAPH2, DIAPH3, DIPK1B, DKK1, DKK2, DLAT, DLG1, DMAP1, DMC1, DNAAF9, DNAJB1,
DNAJB4, DNAJB6, DNAJC1, DNAJC10, DNAJC13, DNAJC30, DNAJC5, DNAL1, DNTTIP1, DOCK11, DOK4, DOLK, DPP7, DPY19L1, DPYSL3, DRG2, DST, DSTN, DTD2, DTWD2, DTX3, DUSP18, DUT, DVL3, DYM,
DYNC1H1, DYNC1I2, DYNC1LI2, DYNLL1, DYSF, E2F1, E4F1, EBNA1BP2, ECI2, ECM1, ECSCR, EDEM1, EDIL3, EDN1, EEF1B2, EEF1G, EFCAB12, EFCAB14, EFHD2, EFNB2, EFR3A, EGLN2, EHD2, EI24, EID1,
EIF1, EIF1AX, EIF1AY, EIF2A, EIF2AK4, EIF3A, EIF3D, EIF3E, EIF3F, EIF3L, EIF4A1, EIF4B, EIF4H, ELK3, ELMO2, ELN, ELOF1, ELOVL1, ELOVL4, EML1, EMP1, ENC1, ENDOD1, ENG, ENKUR,
ENTPD7, ENY2, EPB41L4A, EPGN, EPHB4, EPN2, EPS15, EPS8L1, ERBIN, ERCC2, ERG, ERG28, ERLEC1, ERLIN1, ESS2, EVA1A, EVA1C, EVI5, EVI5L, EWSR1, EXOC1, EXOC2, EXOC3L1, EXOC5, EXOC6,
EXOC7, EXOSC10, EXOSC5, EXOSC8, EXT1, F2R, F2RL3, FAAP100, FADD, FADS1, FAF1, FAM107B, FAM110A, FAM114A1, FAM124B, FAM171A1, FAM20C, FAM43A, FAM81A, FAN1, FANCC, FANCF, FANCI, FAT4, FAU,
FBH1, FBL, FBN1, FBXO9, FDFT1, FDPS, FEN1, FERMT1, FERMT3, FEZ2, FGD5, FGF12, FHL3, FHOD1, FKBP1A, FKBP1C, FLI1, FLNB, FLNC, FLOT1, FLT1, FLVCR1, FMNL3, FOSL2, FOXC2,
FOXRED2, FRAT2, FRMD4A, FRMD4B, FRMD5, FRMPD1, FSTL1, FUCA2, FUNDC2, FURIN, FXR1, FZD4, FZD8, GAA, GABBR2, GAL, GALNT1, GALNT10, GALNT16, GALNT2, GALNT7, GANC, GAS6, GASK1B, GATAD1,
GBA2, GBGT1, GCLM, GCNT1, GCSH, GEMIN5, GET1, GGA3, GGH, GIMAP4, GIMAP6, GIMAP8, GINS4, GIPC1, GJA5, GLB1L2, GLCE, GLRX, GLT8D1, GMNN, GNAL, GNG10, GNG11, GNG12, GNG4,
GNG5, GNG5B, GNL2, GNL3L, GOLGA2, GOLGA5, GOLIM4, GORASP1, GPHN, GPR153, GPR180, GPR4, GPR83, GPRC5A, GPX8, GRB10, GRB14, GRK5, GRPEL1, GTF3C2, GTF3C5, GTPBP2, GTPBP4, GUSB, GYS1,
GZF1, H1-0, H2BC13, H6PD, HABP4, HAPLN3, HARS2, HBA1, HBA2, HDAC7, HDAC8, HDDC3, HDGFL3, HEATR3, HEATR5B, HECTD3, HERC3, HERC4, HERC6, HEY2, HGH1, HGSNAT, HHIP, HINT1, HJURP,
HK1, HLTF, HMGA1, HMGB1, HMGCL, HMGN3, HMOX1, HNRNPA0, HNRNPC, HNRNPCL1, HNRNPCL2, HNRNPCL4, HNRNPF, HNRNPLL, HNRNPUL1, HNRNPUL2, HOMER1, HOMER2, HOMER3, HOMEZ, HOXA2, HOXB4, HRAS, HRK, HSP90AA1,
HSP90AA4P, HSP90AB1, HSP90AB3P, HSPA2, HSPA8, HSPH1, HTR1B, HYAL2, IARS2, IBTK, ICAM1, ID1, IDH1, IFI30, IFIH1, IFIT2, IFIT3, IFNAR1, IFNAR2, IGBP1, IGBP1C, IGF1R, IGF2BP3, IGFBP2, IKBKE,
IL12A, IL13RA1, IL15RA, IL17RA, IL17RB, IL1R1, IL21R, IL33R, IL4R, IL6R, IL6ST, ILF2, ILK, IMPACT, INAFM2, INPP4A, INPP5D, INPPL1, INSYN2B, INTS3, INTS5, IPPK, IQCJ-SCHIP1, IRAK1, IRF1,
IRF3, IRF6, IRGQ, ISYNA1, ITGA10, ITGA2, ITGA5, ITGA6, ITGAV, ITGB1, ITGB3, ITGB3BP, ITGB5, ITPKA, ITPR1, ITPR2, ITPRIPL2, ITSN1, ITSN2, JAG1, JAG2, JAK1, JCAD, JDP2, JKAMP,
JMJD4, JPH1, JPT1, JRKL, JSRP1, JUP, KANSL1L, KAT7, KCNH3, KCTD12, KCTD20, KCTD21, KDELR3, KDM1B, KDM4A, KDM4B, KDR, KHNYN, KHSRP, KIAA1143, KIF1C, KIF4A, KIF4B, KIZ, KLF10,
KLF13, KLF2, KLF3, KLF6, KLF9, KLHL4, KLHL5, KLHL6, KLHL9, KNOP1, KPNA2, KRAS, KRT7, L3HYPDH, L3MBTL3, LACTB, LAMA5, LAMB1, LAMP3, LASP1, LAT2, LDLRAP1, LENG8, LEPROT, LEPROTL1,
LFNG, LIMK2, LIPG, LIX1L, LMAN1, LMAN2L, LMBRD1, LMLN, LMNA, LMO2, LOX, LPCAT2, LPXN, LRIG3, LRP10, LRP11, LRRC32, LRRC34, LRRC4, LRRC45, LRRFIP1, LRSAM1, LSM10, LSM14A, LSM3,
LSM4, LSM7, LSM8, LUC7L3, LYAR, LYL1, LYPD1, LYPLA1, LZTR1, MACF1, MACROH2A1, MAGED1, MAGED2, MAGT1, MALL, MAML3, MAN2B1, MAP1A, MAP1LC3A, MAP2, MAP3K11, MAP3K6, MAP4, MAP4K4, MAP7D1,
MAPK1, MAPK14, MAPK6, MAPK7, MARCHF4, MARCKS, MARCKSL1, MARK4, MARVELD1, MAT2B, MATR3, MAVS, MAX, MBOAT2, MBTPS2, MCL1, MCM2, MCM7, MCTP1, MDFI, MDK, MDM2, MED16, MED23, MELTF,
METAP2, METTL21A, MFSD2A, MGAT2, MGAT4B, MGLL, MIA3, MICAL2, MICALL1, MIMS2, MKLN1, MKNK2, MKRN1, MKRN4P, MLLT1, MLLT11, MLLT3, MMGT1, MMP16, MMP2, MMP24, MMRN2, MMS19, MON1B, MON2,
MOSPD3, MPI, MPRIP, MPV17L2, MRPL45, MRPL9, MRRF, MSANTD3, MSANTD3-TMEFF1, MTAP, MTERF1, MTFMT, MTFR1L, MTHFS, MTRES1, MTRF1, MTURN, MTUS1, MTX2, MVP, MYBL2, MYCT1, MYG1, MYLK3, MYO18A,
MYOF, MYOM3, MYRIP, N4BP2, NAA15, NAA50, NAAA, NAB2, NABP2, NACA, NACAD, NACC2, NADSYN1, NAGK, NAGPA, NAP1L1, NAP1L5, NARF, NAV1, NAV3, NBEAL1, NCAPG2, NCEH1, NCKAP1, NCOA1,
NCSTN, NDRG1, NDUFA10, NDUFA12, NDUFC1, NDUFC2, NDUFC2-KCTD14, NDUFS2, NEB, NECTIN3, NEFH, NEK1, NEK6, NENF, NEU3, NFATC4, NFE2L2, NFIB, NFRKB, NGDN, NHERF2, NHSL1, NIBAN2, NIP7, NIPA1,
NIPSNAP1, NIPSNAP3A, NIPSNAP3B, NKAIN1, NLN, NLRP1, NMB, NME1-NME2, NME2, NME2P1, NME7, NMRK1, NMT1, NNMT, NOB1, NOG, NOL4L, NOP53, NOP58, NOS3, NOVA1, NOVA2, NOX4, NPHP4, NPR1,
NPR2, NR3C1, NRAS, NRCAM, NRGN, NRN1, NRP1, NRSN2, NSMCE4A, NT5E, NTN4, NUCB1, NUDCD2, NUDT12, NUDT15, NUDT16, NUDT18, NUDT22, NUF2, NUP133, NUP210, NXPE3, NYNRIN, OAZ1, OCLN,
OLA1, OR2L2, OR2L3, OR2L5, OR2L8, ORC1, ORC6, OSBPL9, OSER1, OSGIN1, OSGIN2, OSTC, OSTF1, OSTM1, PA2G4, PABPC1, PABPC3, PAGR1, PALMD, PALS1, PAM, PANK4, PAPSS2, PAQR8, PARD3,
PARP4, PARPBP, PARS2, PARVA, PCBP2, PCDH1, PCDH7, PCGF1, PCGF2, PCLAF, PCMTD1, PCNX4, PCTP, PCYT2, PDCD1LG2, PDCD6, PDE1C, PDE3A, PDE7A, PDE8A, PDGFA, PDGFB, PDHB, PDIA5, PDLIM3,
PDLIM4, PDLIM7, PEAR1, PEDS1, PEDS1-UBE2V1, PET100, PET117, PEX10, PFN2, PGF, PHF20L1, PHKA1, PHLDA3, PHLDB1, PI4K2B, PIAS3, PICALM, PIEZO2, PIGH, PIGM, PIGT, PIK3C2A, PIK3C2B, PIK3CB, PIP4K2B,
PIP5K1C, PITRM1, PJA2, PKIB, PKIG, PLA2G12A, PLCL1, PLCXD1, PLEKHA1, PLEKHG5, PLIN3, PLOD2, PLP2, PLPP3, PLPP4, PLXNA2, PLXNA4, PLXNB2, PMAIP1, PMEPA1, PMM1, PMP22, PNMA1, PNPLA8, PNRC2,
PODXL, POLD1, POLD4, POLE4, POLH, POLM, POLR3F, POLR3GL, POMT1, POR, PPIP5K2, PPP1R12B, PPP1R15A, PPP2R2A, PPP2R5D, PPP3CB, PPT1, PRDM15, PRDM6, PRDX3, PRDX4, PREB, PREX1, PRKACB, PRKAR1A,
PRKAR2A, PRMT2, PRNP, PRPF8, PRPS1, PRSS23, PRUNE2, PSENEN, PSMC3IP, PSMD14, PSME3, PSMG4, PSTPIP2, PTCD2, PTER, PTGER4, PTGFRN, PTGR2, PTP4A2, PTPN12, PTPN14, PTPN4, PTPN9, PTPRA, PTPRB,
PTPRG, PTPRJ, PTTG1, PTTG2, PTTG3P, PTX3, PWP1, PXN, PYURF, RAB11A, RAB12, RAB14, RAB23, RAB28, RAB29, RAB31, RAB32, RAB3B, RAB3GAP2, RAB40C, RAB43, RAB6A, RAB6C, RAB6D, RABEPK,
RAC2, RACK1, RAD23A, RAD51AP1, RAI14, RAI2, RALA, RALB, RALGAPB, RAMP2, RANBP1, RAP1B, RAP1BL, RAP2C, RAPGEF2, RAPGEF5, RASA3, RASGRF2, RASIP1, RASL10B, RBL2, RBM18, RBM34, RBM38, RBMS1,
RBPMS, RCL1, RDH11, RECK, RELN, RET, REXO2, RFC3, RFX1, RFXANK, RGS4, RHBDF1, RHOB, RHOBTB2, RHOBTB3, RHOC, RHOJ, RIN3, RIOK1, RIPOR1, RMDN1, RMND5B, RNASE1, RND1, RNF121,
RNF14, RNF146, RNF149, RNF187, RNF213, RNF31, RNF34, RNPEPL1, ROBO3, ROBO4, ROCK2, RPF1, RPF2, RPGR, RPIA, RPL12, RPL18, RPL24, RPL26, RPL26L1, RPL3, RPL30, RPL32, RPL39, RPLP0,
RPLP0P6, RPLP2, RPS10, RPS15, RPS15A, RPS17, RPS19, RPS2, RPS20, RPS24, RPS4X, RPS5, RPS6, RPS6KA2, RPS6KA4, RPS9, RRAD, RRAS, RRBP1, RRM2, RRM2B, RSAD2, RTL6, RTN4, RUSC2,
RWDD2A, S100A10, S1PR1, SAE1, SAFB2, SAMD9L, SASH1, SBF2, SCAF4, SCAMP4, SCFD2, SCRN1, SCX, SCYL1, SDC4, SDHA, SDHC, SEC14L1, SEC23A, SEC23IP, SEC24D, SEH1L, SEL1L3, SEPTIN11, SEPTIN6,
SEPTIN8, SEPTIN9, SERINC2, SERINC3, SERINC5, SERPINB6, SERPINB8, SERPINE2, SET, SETD7, SETSIP, SF3A2, SF3B4, SF3B6, SFT2D3, SFXN2, SFXN3, SGPP1, SGSM2, SH2B3, SH2D3C, SH3BGRL, SH3KBP1, SH3PXD2B, SH3RF3,
SH3TC1, SHC1, SHISA2, SHISA5, SHROOM3, SHROOM4, SIDT2, SIL1, SIN3B, SIPA1, SKAP2, SKIC2, SKIC8, SLC10A3, SLC12A4, SLC16A3, SLC19A1, SLC1A1, SLC1A3, SLC22A5, SLC25A13, SLC25A24, SLC25A40, SLC25A46, SLC26A2,
SLC27A2, SLC27A4, SLC2A14, SLC2A3, SLC2A6, SLC30A1, SLC30A5, SLC30A9, SLC33A1, SLC35A1, SLC35A3, SLC35A5, SLC35D2, SLC35E2A, SLC35E2B, SLC35F6, SLC35G2, SLC38A10, SLC38A2, SLC38A3, SLC39A13, SLC39A14, SLC39A6, SLC39A9, SLC45A3,
SLC47A1, SLC47A2, SLC48A1, SLC4A2, SLC52A1, SLC52A2, SLC61A1, SLC66A1, SLC6A6, SLC71A2, SLC7A11, SLC9B2, SLFN11, SLFN12, SLFN12L, SLFN13, SLFN5, SLITRK4, SMAD6, SMAD7, SMAD9, SMAP2, SMARCD3, SMC2, SMC6,
SMCO2, SMIM10L1, SMIM12, SMIM29, SMPD1, SMTN, SMUG1, SMURF2, SMYD3, SNAP47, SNCA, SNRNP70, SNRPB, SNRPF, SNTB2, SNX16, SNX17, SNX4, SNX8, SOD2, SORBS2, SOS1, SOX12, SOX17, SOX18,
SPART, SPAST, SPCS1, SPIN4, SPINT1, SPOCK1, SPRY2, SPRYD3, SPTBN1, SPTLC2, SQLE, SRD5A3, SRGN, SRRT, SRSF1, SRSF11, SRXN1, SS18, SSBP2, SSR1, SSRP1, ST8SIA4, STARD4, STARD8, STAT1,
STAU2, STC2, STIM1, STING1, STK16, STK38, STMP1, STN1, STOM, STX2, STX4, STX6, STXBP2, STXBP3, STXBP5, SULT1C2, SUN2, SUPT3H, SWAP70, SYF2, SYNJ2, SYNJ2BP, SYNPO, SYNRG, TAB2,
TACC3, TADA3, TAGLN, TAMM41, TAOK1, TAOK2, TAX1BP3, TBC1D10A, TBC1D15, TBC1D19, TBC1D4, TBCA, TBCCD1, TBCEL, TBL3, TBX1, TBX18, TCEAL8, TCEAL9, TCIM, TCP1, TCTA, TECPR1, TECR, TEDC1,
TEK, TENT4B, TET2, TF, TGFB1, TGFB1I1, TGFBR2, TGOLN2, THBD, THBS1, THEMIS2, TIAM1, TIMMDC1, TIPE3, TIPRL, TIRAP, TJP2, TK1, TLN1, TLR4, TM2D2, TM4SF1, TM6SF1, TM9SF1, TM9SF3,
TMBIM1, TMBIM4, TMED2, TMED8, TMEFF1, TMEM100, TMEM116, TMEM127, TMEM147, TMEM14B, TMEM14C, TMEM14DP, TMEM14EP, TMEM154, TMEM158, TMEM161A, TMEM167B, TMEM179B, TMEM18, TMEM184B, TMEM200A, TMEM200C, TMEM201, TMEM203, TMEM222,
TMEM230, TMEM234, TMEM250, TMEM260, TMEM263, TMEM33, TMEM38B, TMEM47, TMEM64, TMEM65, TMEM87B, TMIGD3, TMOD2, TNFAIP1, TNFRSF1A, TNFRSF21, TNFSF4, TNIK, TNKS2, TNS1, TOMM6, TOP1MT, TOP2B, TOX, TP53BP1,
TP53INP1, TP53INP2, TPM1, TPM3, TPM4, TPRG1L, TPRKB, TPT1, TPT1P8, TPTEP2-CSNK1E, TPX2, TRA2B, TRADD, TRAF3, TRAK1, TRAK2, TRAM2, TRAPPC8, TRIM16, TRIM16L, TRIM26, TRIM27, TRIM38, TRIM47, TRIM8,
TRIOBP, TRIP6, TRMT1, TRMT1L, TRNP1, TRPV2, TSC22D2, TSKU, TSNAX, TSPAN14, TSPAN15, TSPAN17, TSPAN18, TSPAN31, TSPAN9, TST, TTC5, TTL, TTLL1, TTLL12, TTYH3, TUBA1A, TUBB6, TUT4, TUT7,
TWF2, TWSG1, TXNDC11, TXNDC15, TXNDC5, TXNDC9, TXNRD1, TXNRD2, TYMS, U2AF1, U2AF1L4, UAP1, UBA5, UBB, UBC, UBE2B, UBE2C, UBE2D2, UBE2I, UBE2J1, UBE2N, UBE2NL, UBE4A, UBE4B, UBR7,
UBXN4, UFL1, UGT8, UHMK1, ULBP1, ULBP2, ULBP3, UNC45A, UNG, UNK, UPF3B, UQCC1, USE1, USF1, USO1, USP22, USP28, USP46, USP6NL, UTP4, UXT, VASH1, VASP, VCL, VEPH1,
VKORC1L1, VOPP1, VPS13B, VPS13C, VPS13D, VPS25, VPS33A, VPS37A, VPS37B, VPS39, VPS4B, VPS50, VPS54, VSTM4, WASF1, WASHC5, WBP1L, WDFY1, WDR12, WDR13, WDR37, WFS1, WSB2, WWC1, XKR8,
XPC, XRCC1, XRCC4, XRCC6, YAF2, YBX1, YBX3, YRDC, YTHDC1, YTHDF2, YWHAE, YWHAG, YWHAZ, ZBED6, ZBTB38, ZBTB4, ZBTB42, ZBTB7B, ZC3H15, ZDHHC18, ZDHHC2, ZDHHC21, ZFAT, ZFP90, ZFP91,
ZFYVE21, ZFYVE26, ZFYVE28, ZMPSTE24, ZMYM3, ZNF121, ZNF185, ZNF263, ZNF268, ZNF280D, ZNF322, ZNF362, ZNF48, ZNF484, ZNF516, ZNF622, ZNF652, ZNF653, ZNF706, ZNF777, ZNRF1, ZRANB2, ZSWIM5, ZSWIM9, ZWINT,
ZYG11B, ZYX
